Gene list: regulation of protein stability (GO:0031647)
Species: Danio rerio
Database: FishEnrichr library GO Biological Process GeneRIF Predicted zscore
Set type: genes predicted for the term from their co-expression with genes already linked to it

Genes (86):
abcc6a, ackr3b, akap12b, akt2, alcamb, amotl2a, apela, arf1, asb11, bmp2b, bmper, brd2a, ccnd1, crabp2b, ctcf, cyp26a1, ddx39ab, dkc1, dlx2a, dlx3b, dusp6, dvl2, elavl1a, etv4, etv5b,
fbl, fgf3, foxi1, gpc4, haus3, hdac1, hes1, hey1, id1, itga5, klf6a, krt8, lbr, leo1, mapk14a, mmp11b, mmp14b, msna, mych, net1, nfkb1, nipblb, nolc1, nucleolin, pard6gb,
pcdh18b, pcna, pes1, pip5k1aa, plrg1, polm, pou5f3, prickle1b, ptbp1a, rab8a, rac1a, rap1aa, rhoaa, ror2, sae1, selenon, sfrp1a, slc43a1a, smad1, smarca4a, smo, snai1a, snu13b, sox19a, sox3,
stm, tbx16, tbxta, tcf3a, tfap2c, tp63, vgll4l, vox, vrtn, wls, ybx1
